# ZNF687 (zinc finger protein 687)

Organism: Homo sapiens
Source: ChEA3, GTEx co-expression library
Content: the 300 genes whose expression follows the factor's most closely across GTEx samples

Co-expressed genes (300):
ZNF746, SLC9A8, CTDP1, PHF12, TOR2A, TSEN34, AP5B1, STXBP2, TOP3A, OGFOD2, GRK6, ZNF319, RPS6KA1, DEF6, PFKFB4, TEPSIN, ARID3B, GMIP, XPO6, NSUN7, LPAR2, MXD3, FRAT2, NDOR1, MTMR3,
TREML2, PIK3CG, DOK3, CWF19L1, NAIF1, TRAPPC14, C16orf54, FGD3, XKR8, LINC00528, FRAT1, TMUB2, RASGRP4, TRMO, ADAM8, STK16, RNF31, GPSM3, GMEB2, CCDC97, EFHD2, SHKBP1, SELPLG, REM2, ZDHHC18,
MYO1F, DHRS13, TNFRSF10C, TRIM39, ARL11, CHFR, WAS, B3GALT4, FAM157A, ICAM3, ARHGAP30, VAV1, SPI1, NCF2, CCNJL, SNX20, SRPK1, SOWAHD, PEAK3, HCK, ADGRE2, MTX1, SLC12A9, RGS19, NDST2,
TLR1, SIRPB1, LILRB3, WRAP73, ZBTB48, ARID3A, NLRP12, SYK, MSRB1, CYTH4, FPR1, LILRA2, CFP, C14orf93, BIN2, LRRC25, S1PR4, ALOX5, SETDB1, RAB3D, NCF1C, FUT7, TRABD, GPR132, C19orf38,
TACC3, MPPE1, NME8, CIDEB, MEFV, NCF1B, ADGRG3, ZNF335, SIGLEC5, MYD88, CYB5R4, GPR141, APOBR, CSF3R, NCF4, XRCC1, FPR2, RIN3, RAC2, CXCR1, RNF149, RHOG, C3orf86P, FAM53C, DHX34,
NFE2, MKNK1-AS1, NSUN5, TNFSF8, USP3, COP1, SART1, PPP4C, LAPTM5, HCG27, MOB3A, C5AR2, APOBEC3A, EFCAB8, IGSF6, LILRA1, LYN, KDM4B, BUD13, LCP1, FGR, SMAP2, NCF1, ZNF467, ARHGAP9,
RAB43, PELATON, PPP1R35, PIK3CD, MAK, SIRPB2, ASB16-AS1, VSIR, PIK3CD-AS1, TLR6, RGL4, VIM-AS1, PIAS1, PCNX3, CEACAM4, PSTPIP1, LINC00937, KAT5, TBXAS1, CNPY3, B9D2, CD53, GLT1D1, CD300LF, FFAR2,
NFAM1, SIGLEC14, HRH2, ZNF18, THEMIS2, RIPOR2, C3orf62, ELL, TIPE2, TREML3P, ZNF398, IL17RA, EVI2B, GP1BA, MCTP2, ZNF101, ARHGDIB, SIGLEC9, ADGRE3, CXCR2, IL18RAP, PTAFR, H3-3A, CORO1A, PTPN6,
SIGLEC7, HBB, GAPT, ARHGAP25, HCLS1, ARRB2, DPEP2, ZNF394, AQP9, VASP, OSCAR, CLEC4A, NCF4-AS1, ST20, LAT2, S100Z, PRKCD, QTGAL, RSBN1, DCAF15, TLR9, PLXNC1, ITGB2, GCC1, IRAK4,
C6orf47, ABTB1, CNOT3, CSF2RA, CCDC174, LILRA6, TLR8, NAIP, HLA-C, PHF21A, BRPF1, HAUS4, HBA2, FERMT3, CEACAM3, ACAP1, PIK3R5, PILRA, LSP1, PRAM1, ZNF707, HLA-G, DNTTIP1, CEACAM21, AXIN1,
SWSAP1, CYBC1, BLOC1S3, SLC22A4, JAML, SLA, PYCARD, AGTRAP, SEMA4A, IFITM2, PPCDC, CPPED1, LIMK2, ZNF230, SASH3, FCGR2A, P2RY13, BIN3, PSD4, RNF167, LINC01270, TUBB1, NCR1, PGS1, CSF2RB,
PIRAT1, JAK3, ALOX5AP, LINC00173, CKLF, SELL, RARA-AS1, NLRC4, TYROBP, NT5DC4, CASP8, PROK2, TREM1, SECTM1, PADI4, LINC00593, ZSCAN16, SCML4, SLC45A4, PRMT2IP, MBOAT7, C2orf68, MSL3, APBB1IP, RNASEK
